Organism: Homo sapiens
Source: HGNC gene groups

Members (7):
- P2RX7 (purinergic receptor P2X 7)
- P2RX4 (purinergic receptor P2X 4)
- P2RX2 (purinergic receptor P2X 2)
- P2RX3 (purinergic receptor P2X 3)
- P2RX1 (purinergic receptor P2X 1)
- P2RX5 (purinergic receptor P2X 5)
- P2RX6 (purinergic receptor P2X 6)

Gene group: Purinergic receptors P2X (P2RX)
P2X receptors are a family of cation-permeable ligand gated ion channels that open in response to the binding of extracellular adenosine 5'-triphosphate ( ATP ). They belong to a larger family of receptors known as the purinergic receptors. P2X receptors are present in a diverse array of organisms including humans, mouse, rat, rabbit, chicken, zebrafish, bullfrog, fluke, and amoeba.
Identifier: HGNC group 214
Parent terms: subgroup of Purinergic receptors (P2R); subgroup of Ligand gated ion channels
